Crohn's disease
Homo sapiens, Human Phenotype Ontology gene annotations

A chronic granulomatous inflammatory disease of the intestines that may affect any part of the gastrointestinal tract from mouth to anus, causing a wide variety of symptoms. It primarily causes abdominal pain, diarrhea which may be bloody, vomiting, or weight loss, but may also cause complications outside of the gastrointestinal tract such as skin rashes, arthritis, inflammation of the eye, tiredness, and lack of concentration. Crohn's disease is thought to be an autoimmune disease, in which the body's immune system attacks the gastrointestinal tract, causing inflammation.

Identifier: HP:0100280
Synonyms: Granulomatous enteritis and colitis; Morbus Crohn
Parent terms: is a Gastrointestinal inflammation

Genes with this phenotype in their diseases (18):
- CARD10 (caspase recruitment domain family member 10): immunodeficiency 89 and autoimmunity (OMIM:619632, 2/2)
- INAVA (innate immunity activator): inflammatory bowel disease 29 (OMIM:618077)
- MEFV (MEFV innate immunity regulator, pyrin): autosomal recessive familial Mediterranean fever (OMIM:249100, 6/115)
- CARD8 (caspase recruitment domain family member 8): inflammatory bowel disease 30 (OMIM:619079)
- IL6 (interleukin 6): inflammatory bowel disease 1 (OMIM:266600)
- IL21 (interleukin 21): IL21-related infantile inflammatory bowel disease (OMIM:615767, 1/1)
- NOD2 (nucleotide binding oligomerization domain containing 2): inflammatory bowel disease 1 (OMIM:266600)
- BACH2 (BACH transcriptional regulator 2): immunodeficiency 60 (OMIM:618394, 1/3)
- FNIP1 (folliculin interacting protein 1): immunodeficiency 93 and hypertrophic cardiomyopathy (OMIM:619705, 1/3)
- SYK (spleen associated tyrosine kinase): immunodeficiency 82 with systemic inflammation (OMIM:619381, 1/6)
- PI4KA (phosphatidylinositol 4-kinase alpha): hereditary spastic paraplegia 84 (OMIM:619621, 1/2)
- CYBC1 (cytochrome b-245 chaperone 1): granulomatous disease, chronic, autosomal recessive, 5 (OMIM:618935, 4/8)
- IL10RA (interleukin 10 receptor subunit alpha): inflammatory bowel disease 28 (OMIM:613148, 1/1)
- GUCY2C (guanylate cyclase 2C): congenital diarrhea 6 (OMIM:614616, 4/32)
- XIAP (X-linked inhibitor of apoptosis): X-linked lymphoproliferative disease due to XIAP deficiency (ORPHA:538934, frequent)
- DOCK11 (dedicator of cytokinesis 11): autoinflammatory disease, multisystem, with immune dysregulation, X-linked (OMIM:301109, 1/4)
- CTLA4 (cytotoxic T-lymphocyte associated protein 4): autoimmune lymphoproliferative syndrome due to CTLA4 haploinsufficiency (OMIM:616100, 7/132); Autoimmune lymphoproliferative syndrome due to CTLA4 haploinsuffiency (ORPHA:436159, occasional)
- PSTPIP1 (proline-serine-threonine phosphatase interacting protein 1): PAPA syndrome (ORPHA:69126, occasional)
